# Phosphatidylinositol 3-kinase, C2 domain

Organism: Homo sapiens
Source: Harmonizome dataset InterPro Predicted Protein Domain Annotations
Set type: protein domain
Association: protein-protein domain associations by sequence similarity to domain signatures
Measurement: association by computational motif search

Genes (8):
PIK3C2A, PIK3C2B, PIK3C2G, PIK3C3, PIK3CA, PIK3CB, PIK3CD, PIK3CG

Link: https://www.ebi.ac.uk/interpro/entry/IPR002420
